generation of neurons
Homo sapiens, Harmonizome dataset GO Biological Process Annotations 2023

The process in which nerve cells are generated. This includes the production of neuroblasts and their differentiation into neurons. (Gene Ontology, GO_0048699)

Link: http://amigo.geneontology.org/amigo/term/GO_0048699
Set type: biological process
Association: gene-biological process associations from curated gene annotations
Measurement: association by literature curation

Genes (173):
ACSL3, ACSL4, ADGRL3, ANOS1, ARTN, ASCL1, ASCL2, ASTN1, ASTN2, ATP2B2, AUTS2, BRSK1, BRSK2, BTG4, CASP3, CCK, CDK5, CDK5R1, CDK6, CDKL5, CELSR1, CEP85L, CFLAR, CIT, CTF1,
DCC, DCDC2, DCX, DDIT4, DISC1, DNAAF4, DNER, DTNB, ELP3, EML1, EMX1, EMX2, EN1, EN2, ERBB2, ERCC6, FGF13, FGF8, FGFR1, FUT9, FZD1, FZD10, FZD2, FZD3, FZD4,
FZD5, FZD7, FZD8, GPM6A, GSX1, IER2, IL1RAPL1, INSM1, INSM2, IRX1, IRX2, IRX3, IRX4, IRX5, IRX6, ITM2C, KIAA0319, KIAA0319L, LDB1, LHX1, LHX2, LHX3, LHX4, LHX5, LHX6,
LHX8, LHX9, LMX1A, LMX1B, LRP12, LRP4, MAP1B, MAP2K1, MAPT, MARK1, MARK2, MDGA1, MEF2C, MET, MTPN, MYEF2, MYT1L, NAV1, NDNF, NELL1, NEO1, NGRN, NIF3L1, NLGN4X, NOTO,
NOVA2, NR4A2, NRBP2, NRCAM, NTRK2, OPHN1, OTP, PAFAH1B1, PALS1, PCSK9, PEX13, PHOX2B, PIN1, PLXNB2, POMGNT2, POU3F2, POU4F2, PTPRD, RAC1, RACGAP1, RAPGEF2, RELN, RNF112, RTN1, RTN3,
RTN4, RUNX1, RUNX2, RUNX3, RYK, SDCCAG8, SEMA3A, SEPTIN14, SEPTIN4, SH3RF1, SHH, SIX1, SIX3, SIX4, SMARCA1, SNPH, SOX11, SPOCK1, TAFA1, TAFA3, TGFB2, THOC2, TRIM46, TUBB2B, TUBGCP2,
USP9X, VAX1, VAX2, VXN, WNT1, WNT10A, WNT10B, WNT11, WNT16, WNT2, WNT2B, WNT3, WNT3A, WNT4, WNT5A, WNT5B, WNT6, WNT7A, WNT7B, WNT8A, WNT8B, WNT9A, WNT9B
